Organism: Caenorhabditis elegans
Source: Alliance of Genome Resources disease annotations
Evidence codes: IEA electronic annotation

Associated genes (2):
- igdb-2 (Ig-like and fibronectin type-III domain-containing protein 2): implicated via orthology, IEA based on TTN (Hsa)
- unc-22 (Twitchin;non-specific serine/threonine protein kinase): implicated via orthology, IEA based on TTN (Hsa), Ttn (Mmu)

Disease: autosomal recessive limb-girdle muscular dystrophy type 2J
An autosomal recessive limb-girdle muscular dystrophy that has material basis in homozygous mutation in the titin gene (TTN).
Identifier: DOID:0110283
Synonyms: LGMD2J; LGMDR10; muscular dystrophy, limb-girdle, autosomal recessive 10; muscular dystrophy, limb-girdle, type 2J
Parent terms: is a autosomal recessive limb-girdle muscular dystrophy
